hereditary sensory and autonomic neuropathy type 2B
Homo sapiens, Rat Genome Database disease ontology annotations

A hereditary sensory and autonomic neuropathy type 2 characterized by early childhood onset of distal sensory impairment that has material basis in homozygous mutation in the RETREG1 gene on chromosome 5p15.

Identifier: DOID:0070150
Synonyms: hereditary sensory and autonomic neuropathy, type IIB; HSAN2B; RETREG1-RELATED CONDITION
Parent terms: is a hereditary sensory and autonomic neuropathy type 2
Evidence codes: IAGP association of genotype and phenotype

Genes annotated directly (1):
- RETREG1 (reticulophagy regulator 1): IAGP from ClinVar; IAGP from OMIM; IAGP from ClinVar PMID:17576681; 4 more
